Gene list: regulation of transcription factor import into nucleus
Species: Homo sapiens
Database: Harmonizome dataset GO Biological Process Annotations
Description: Any process that modulates the frequency, rate or extent of the movement of a transcription factor from the cytoplasm to the nucleus. (Gene Ontology, GO_0042990)
Link: http://amigo.geneontology.org/amigo/term/GO:0042990
Set type: biological process
Association: gene-biological process associations from curated gene annotations
Measurement: association by literature curation

Genes (80):
- CYLD (CYLD lysine 63 deubiquitinase)
- NFKBIE (NFKB inhibitor epsilon)
- RHOA (ras homolog family member A)
- SUFU (SUFU negative regulator of hedgehog signaling)
- IL23A (interleukin 23 subunit alpha)
- CSF3 (colony stimulating factor 3)
- NLRP12 (NLR family pyrin domain containing 12)
- MDFI (MyoD family inhibitor)
- FAF1 (Fas associated factor 1)
- PIK3R2 (phosphoinositide-3-kinase regulatory subunit 2)
- CD36 (CD36 molecule (CD36 blood group))
- IL1B (interleukin 1 beta)
- MAPK7 (mitogen-activated protein kinase 7)
- LITAF (lipopolysaccharide induced TNF factor)
- SMAD3 (SMAD family member 3)
- TLR4 (toll like receptor 4)
- DMAP1 (DNA methyltransferase 1 associated protein 1)
- TBC1D10C (TBC1 domain family member 10C)
- BCL3 (BCL3 transcription coactivator)
- HDAC3 (histone deacetylase 3)
- PPM1A (protein phosphatase, Mg2+/Mn2+ dependent 1A)
- IL18R1 (interleukin 18 receptor 1)
- PKD1 (polycystin 1, transient receptor potential channel interacting)
- FBXW11 (F-box and WD repeat domain containing 11)
- NFKBIL1 (NFKB inhibitor like 1)
- UACA (uveal autoantigen with coiled-coil domains and ankyrin repeats)
- LACRT (lacritin)
- THRA (thyroid hormone receptor alpha)
- EDAR (ectodysplasin A receptor)
- IL12B (interleukin 12B)
- MTOR (mechanistic target of rapamycin kinase)
- RAB23 (RAB23, member RAS oncogene family)
- G3BP2 (G3BP stress granule assembly factor 2)
- EDA (ectodysplasin A)
- IL18 (interleukin 18)
- PSMD10 (proteasome 26S subunit, non-ATPase 10)
- NFKBIA (NFKB inhibitor alpha)
- TRIP6 (thyroid hormone receptor interactor 6)
- CHERP (calcium homeostasis endoplasmic reticulum protein)
- PRDX1 (peroxiredoxin 1)
- PTGS2 (prostaglandin-endoperoxide synthase 2)
- AGTR2 (angiotensin II receptor type 2)
- SRI (sorcin)
- C1QTNF3 (C1q and TNF related 3)
- MBTPS1 (membrane bound transcription factor peptidase, site 1)
- PPP3CA (protein phosphatase 3 catalytic subunit alpha)
- PPP3CB (protein phosphatase 3 catalytic subunit beta)
- NF1 (neurofibromin 1)
- CD27 (CD27 molecule)
- SPHK1 (sphingosine kinase 1)
- BMP7 (bone morphogenetic protein 7)
- MAVS (mitochondrial antiviral signaling protein)
- PKD2 (polycystin 2, transient receptor potential cation channel)
- NLRP3 (NLR family pyrin domain containing 3)
- IL10 (interleukin 10)
- TACC3 (transforming acidic coiled-coil containing protein 3)
- STING1 (stimulator of interferon response cGAMP interactor 1)
- RBCK1 (RANBP2-type and C3HC4-type zinc finger containing 1)
- PPP3R1 (protein phosphatase 3 regulatory subunit B, alpha)
- CDH1 (cadherin 1)
- RIGI (RNA sensor RIG-I)
- TLR7 (toll like receptor 7)
- MXI1 (MAX interactor 1, dimerization protein)
- TNFSF14 (TNF superfamily member 14)
- TONSL (tonsoku like, DNA repair protein)
- TLR3 (toll like receptor 3)
- GREM1 (gremlin 1, DAN family BMP antagonist)
- GSK3B (glycogen synthase kinase 3 beta)
- TLR2 (toll like receptor 2)
- FLNA (filamin A)
- PPM1B (protein phosphatase, Mg2+/Mn2+ dependent 1B)
- TLR9 (toll like receptor 9)
- TNF (tumor necrosis factor)
- TRIM28 (tripartite motif containing 28)
- DYRK2 (dual specificity tyrosine phosphorylation regulated kinase 2)
- SLC9A1 (solute carrier family 9 member A1)
- CCL19 (C-C motif chemokine ligand 19)
- AKAP6 (A-kinase anchoring protein 6)
- PIK3R1 (phosphoinositide-3-kinase regulatory subunit 1)
- CCDC22 (CCC complex scaffolding subunit CCDC22)
